regulation of lipid biosynthetic process
Arabidopsis thaliana, Gene Ontology annotations

Any process that modulates the frequency, rate or extent of the chemical reactions and pathways resulting in the formation of lipids.

Identifier: GO:0046890
Synonyms: regulation of lipid anabolism; regulation of lipid biosynthesis; regulation of lipid formation; regulation of lipid synthesis; regulation of lipogenesis
Parent terms: is a regulation of biosynthetic process; is a regulation of lipid metabolic process
Regulates: regulates lipid biosynthetic process
Child terms with annotated genes: regulation of abscisic acid biosynthetic process (19); regulation of gibberellin biosynthetic process (10); regulation of triglyceride biosynthetic process (3); regulation of fatty acid biosynthetic process (21); positive regulation of lipid biosynthetic process (33); regulation of steroid biosynthetic process (5); negative regulation of lipid biosynthetic process (11); regulation of phospholipid biosynthetic process (5); regulation of sphingolipid biosynthetic process (4); regulation of wax biosynthetic process (10); regulation of phytol biosynthetic process (4)
Aspect: biological process
Evidence codes: IMP mutant phenotype

Genes annotated directly (1):
- PCC1 (pathogen and circadian controlled 1): involved in, IMP PMID:23833195

Further genes annotated to more specific terms (79):
- ABA2 (NAD(P)-binding Rossmann-fold superfamily protein)
- ABCA9 (ABC2 homolog 11)
- ABCG27 (ABC transporter G family member 27)
- ACDO1 (Protein kinase superfamily protein)
- ADAP (ARIA-interacting double AP2 domain protein)
- ASG2 (transducin family protein / WD-40 repeat family protein)
- AT1G06515 (transmembrane protein, putative (DUF3317))
- AT1G11660 (heat shock protein 70 (Hsp 70) family protein)
- AT1G13930 (oleosin-B3-like protein)
- AT1G22190 (Integrase-type DNA-binding superfamily protein)
- AT1G36060 (Integrase-type DNA-binding superfamily protein)
- AT1G42470 (Patched family protein)
- AT1G60995 (S3 self-incompatibility locus-linked pollen protein)
- AT1G65690 (Late embryogenesis abundant (LEA) hydroxyproline-rich glycoprotein family)
- AT1G76630 (Tetratricopeptide repeat (TPR)-like superfamily protein)
- AT2G30942 (transmembrane protein, putative (DUF3317))
- AT3G04590 (AT hook motif DNA-binding family protein)
- AT3G46960 (RNA helicase, ATP-dependent, SK12/DOB1 protein)
- AT3G56130 (biotin/lipoyl attachment domain-containing protein)
- AT4G19045 (Mob1/phocein family protein)
- AT4G38350 (Patched family protein)
- AT5G04760 (Duplicated homeodomain-like superfamily protein)
- AT5G05280 (RING/U-box superfamily protein)
- AT5G06130 (chaperone protein dnaJ-like protein)
- AT5G08520 (Duplicated homeodomain-like superfamily protein)
- AT5G20440 (Mob1/phocein family protein)
- AT5G61590 (Integrase-type DNA-binding superfamily protein)
- AT5G61670 (orange protein)
- ATH1 (homeobox protein ATH1)
- BDG1 (alpha/beta-Hydrolases superfamily protein)
- BEN1 (NAD(P)-binding Rossmann-fold superfamily protein)
- bHLH093 (beta HLH protein 93)
- BIA1 (HXXXD-type acyl-transferase family protein)
- BIK1 (botrytis-induced kinase1)
- BKI1 (BRI1 kinase inhibitor 1)
- BPG2 (P-loop containing nucleoside triphosphate hydrolases superfamily protein)
- CER9 (RING/U-box superfamily protein)
- CES (basic helix-loop-helix (bHLH) DNA-binding superfamily protein)
- CLE25 (CLAVATA3/ESR-RELATED 25)
- DAG2 (Dof-type zinc finger DNA-binding family protein)
- DDF1 (Integrase-type DNA-binding superfamily protein)
- ddf2 (Integrase-type DNA-binding superfamily protein)
- EEL (Basic-leucine zipper (bZIP) transcription factor family protein)
- FUS3 (AP2/B3-like transcriptional factor family protein)
- GLB1 (nitrogen regulatory P-II-like protein)
- GRI (Stigma-specific Stig1 family protein)
- HAG1 (histone acetyltransferase of the GNAT family 1)
- HB25 (homeobox protein 25)
- Hrd1A (RING/U-box superfamily protein)
- ICE1 (basic helix-loop-helix (bHLH) DNA-binding superfamily protein)
- J20 (DNAJ-like 20)
- LEC1 (Histone superfamily protein)
- LIL3:1 (Chlorophyll A-B binding family protein)
- LIL3:2 (Chlorophyll A-B binding family protein)
- MOB1-like (Mob1/phocein family protein)
- MYB115 (myb domain protein 115)
- MYB118 (myb domain protein 118)
- MYB62 (myb domain protein 62)
- MYB92 (myb domain protein 92)
- MYB94 (myb domain protein 94)
- MYB96 (myb domain protein 96)
- NOA1 (P-loop containing nucleoside triphosphate hydrolases superfamily protein)
- NRB4 (mediator of RNA polymerase II transcription subunit 15a-like protein)
- NRP1
- PES1 (Esterase/lipase/thioesterase family protein)
- PES2 (Esterase/lipase/thioesterase family protein)
- PUB43 (ARM repeat superfamily protein)
- RFC3
- RGE1 (basic helix-loop-helix (bHLH) DNA-binding superfamily protein)
- RIF10 (polyribonucleotide nucleotidyltransferase)
- SAL1 (SAL1 phosphatase-like protein)
- SAUL1 (senescence-associated E3 ubiquitin ligase 1)
- SOB3 (Putative AT-hook DNA-binding family protein)
- TOR (target of rapamycin)
- TPC1 (two-pore channel 1)
- Tudor1 (TUDOR-SN protein 1)
- Tudor2 (TUDOR-SN protein 2)
- VIP3 (Transducin/WD40 repeat-like superfamily protein)
- WRI4 (Integrase-type DNA-binding superfamily protein)
